Organism: Homo sapiens
Source: Enrichr library lncHUB lncRNA Co-Expression
Set type: genes whose expression correlates most with the named gene across public RNA-seq samples
Resource: https://amp.pharm.mssm.edu/lnchub/

Genes (100):
ARHGAP25, CLEC17A, MAP4K1, NFKBID, AICDA, FCRL2, SH2B2, HLA-DOB, KLHL6, GUSB, NFKBIE, SAMD7, BCL2A1, BTK, PLA2G2D, FCRL5, IFNW1, LIMD2, CD72, CSK, GTSF1L, IL10, ZC3H12D, MEF2B, HCLS1,
GCSAM, CARD11, ESR2, CD79A, BATF, CD83, PSMA8, WAS, ST20, LTA, CORO1B, AKR1B15, EBI3, IFNA17, P2RX5, SPIB, BLK, VPREB3, CENPM, BFSP2, FCRL4, GSTM5, RGS13, CNR2, SP140,
PAX5, LSM8, PTPRCAP, NLRP11, FCRL3, MIXL1, DTNBP1, CLECL1, BLNK, SPMIP7, TLR10, DTX1, SHISAL2A, MS4A1, CAMP, KBTBD8, MTMR14, CD37, PRDM15, TLR9, EHD1, BIK, POU2AF1, NIBAN3, BORCS8-MEF2B,
MCOLN2, ELL3, CD79B, CORO1A, NFATC1, LILRA4, IL40, IFNA21, TNFRSF13B, NCF1, GRAP, SIT1, TNFRSF17, IL21R, SLC25A19, TEX35, ZBTB32, STAG3, SASH3, CD19, POU2F2, CXCR5, TNFRSF13C, IRF8, TCL1A

Gene list: LINC02022
